Transcription factor: POU5F1B (POU class 5 homeobox 1B)
Species: Homo sapiens
Database: DoRothEA, low-confidence levels D and E
Confidence scale: A (highest, curated) to E (lowest, predicted from motifs or co-expression)

Confidence E, positive mode of regulation (392):
A2ML1, ABCB5, ABI1, ACTR8, ADAM28, ADAMTS6, ADAP2, ADGRV1, ADTRP, AGAP2, AIMP2, AJUBA, ALDH1A1, ALK, AMPH, ANK1, APTX, AR, ARHGEF3, ART5, ATF7IP, ATP6V1C2, ATP6V1H, ATP8A1, AVEN,
B3GLCT, BANF1, BICC1, BICD1, BLNK, BPIFB2, BRCA1, BTBD8, C1R, C5AR2, C9orf57, CA1, CAGE1, CBFA2T3, CCDC107, CCDC116, CCDC122, CCDC182, CD300LB, CDC25B, CDH12, CDH22, CDH8, CDK14, CDK16,
CDK2, CELF2, CHMP7, CIC, CIROZ, CLASP2, CLCN5, CLDN14, CLPB, CNDP1, CNRIP1, CNTN1, CNTN4, COBL, CPEB3, CPLANE1, CPSF4L, CREB3, CRYZL1, CSF3, CUL7, CYP2A6, CYP2A7, CYP2B6, CYP2C18,
CYP2D7, DACH2, DDAH1, DEFB110, DEFB4A, DEFB4B, DENND4C, DICER1, DLG2, DLGAP1, DNAH3, DNAH5, DNAI4, DOCK5, DONSON, DPYSL2, DSCR4, DSCR8, DTHD1, DZANK1, E2F3, EGLN3, EGR2, EIF4E3, ENDOU,
EPB41L3, ERP27, ERVW-1, FA2H, FAAH2, FAM110A, FAM117A, FAM194C, FAM3B, FBXO9, FCHO1, FCN3, FGR, FREM1, FRYL, G6PC3, GADD45A, GALNT1, GBP2, GKAP1, GLCE, GNRH1, GPATCH1, GPCPD1, GPR150,
GPR84, GRIP1, GRWD1, GSTA1, GSTA2, GTF2A1L, GTF2H4, H2AC11, H2AC14, H2AC16, H2AC6, H2AC7, H2BC11, H2BC14, H2BC3, H2BC5, H2BC9, H3-3B, H3-5, H3C2, H3C7, HDAC9, HEXB, HMGN5, HNF1B,
HOXA10, ICE2, ID2, IFNB1, IL16, IQGAP2, ITFG2, ITSN1, JKAMP, KASH5, KCNE1, KCNIP4, KCNJ16, KHDC1, KHDC3L, KIAA1217, KIAA1328, KRT222, KRTAP20-1, KRTAP29-1, KRTAP7-1, L3MBTL4, LARP4, LDB2, LDLRAD3,
LEPR, LEPROT, LGR4, LIMA1, LIPG, LIPI, LMO3, LONRF1, LPL, LRFN5, LRP4, LRRC72, LRRTM4, LYN, MAOB, MAP2K5, MAP3K14, MAP3K8, MAPK1, MAPT, MARK4, MATN3, MED16, MEF2B, MEF2C,
MESP1, MID1, MID1IP1, MLH1, MOSMO, MRPL46, MRPS18A, MTA2, MTHFD2L, MTMR10, MYADML2, MYH13, MYO6, MYO9A, MYOCD, NAP1L4, NCOR1, NCR3, NDE1, NDST2, NDUFA9, NEDD4L, NFAT5, NFIA, NLRP4,
NOL9, NRIP1, NRIP2, NRL, NRXN1, NRXN3, NT5C, NT5C3A, NUTM2F, OCM, ODAD4, OLFM2, OPA3, OR4K15, OR8H2, OR8H3, OR8U1, OTX2, OVOL2, PANK1, PCLO, PCM1, PCSK2, PCYT1B, PDE2A,
PFKFB1, PFKFB4, PHC2, PHF24, PIK3C3, PIM2, PIWIL4, PLEKHG2, PLPPR2, PMAIP1, PMEL, PMS2, POC1B, POC1B-GALNT4, POLM, POM121L2, PPP4R3B, PRDX5, PRRC2A, PRRG1, PTBP2, PTGER3, PTPN20, PTPRH, PUM3,
PYDC1, RAB18, RAB4B, RAD51AP1, RALGAPB, RANBP9, RASSF10, RCHY1, REL, REXO1, RFPL3, RFXAP, RHOH, RNF40, RRAS, RTTN, SALL3, SBF2, SCAF4, SCAPER, SECISBP2L, SEMA3F, SENP6, SEPHS1, SERPINB6,
SESN3, SETD1A, SETD4, SH3BGRL, SH3GL3, SH3YL1, SIAH3, SIN3B, SINHCAF, SKIC2, SLC17A1, SLC27A2, SLC39A13, SLC6A9, SLCO1A2, SMAD2, SMARCC1, SMIM19, SMIM22, SNX29, SORBS1, SOS2, SPAG9, SPIN2A, SPMIP8,
SPX, SREBF2, SRF, STX12, SVIL, SYCN, SYNPR, SYT17, SYTL2, SYTL5, TAS1R1, TAS2R42, TAS2R43, TBC1D2B, TBC1D3F, TCF4, TIPIN, TJP2, TLN1, TMEM39B, TMEM52B, TMPRSS11E, TNPO1, TNRC6B, TOP1,
TOPORS, TPH2, TRABD2A, TRIQK, TRMT112, TSPAN13, TTI2, TTLL6, UBE2E1, UBE2S, UNC45A, UPK3A, USP3, USP34, USP49, USP54, VCPIP1, VN1R4, VPS35, VPS54, WDR41, WFDC11, XBP1, XCR1, XRN2,
YME1L1, ZCCHC2, ZHX3, ZNF20, ZNF25, ZNF428, ZNF532, ZNF559, ZNF559-ZNF177, ZNF589, ZNF592, ZNF619, ZNF630, ZNF658, ZNF680, ZNG1E, ZSWIM6
